Organism: Mus musculus
Source: Alliance of Genome Resources disease annotations
Evidence codes: IEA electronic annotation; TAS traceable author statement

Associated genes (1):
- Cdkl5 (cyclin dependent kinase like 5): implicated, TAS (Cdkl5<tm1.2Cogr>) PMID:24838000 | implicated via orthology, IEA based on CDKL5 (Hsa)

Disease: developmental and epileptic encephalopathy 2
A developmental and epileptic encephalopathy characterized by X-linked dominant inheritance of seizure onset in the first months of life, intellectual disability, and poor motor control that has material basis in mutation in the CDKL5 gene on chromosome Xp22.
Identifier: DOID:0080467
Synonyms: atypical Rett Syndrome, CDKL5-related; CDKL5-RELATED DISORDER; DEE2; early infantile epileptic encephalopathy 2; EIEE2; ISSX2
Parent terms: is a early infantile epileptic encephalopathy; is a X-linked dominant disease; is a developmental and epileptic encephalopathy; is a Rett syndrome
